pteridine-containing compound biosynthetic process (GO:0042559)
Mus musculus, miEAA, GO Annotations indirect mature

microRNAs (1):
- mmu-miR-181b-5p
